GO term: third ventricle development
Species: Sus scrofa
Database: Gene Ontology annotations
Description: The process whose specific outcome is the progression of the third ventricle over time, from its formation to the mature structure. The third ventricle is the narrow cleft inferior to the corpus callosum, within the diencephalon, between the paired thalami. Its floor is formed by the hypothalamus, its anterior wall by the lamina terminalis, and its roof by ependyma, and it communicates with the fourth ventricle by the cerebral aqueduct, and with the lateral ventricles by the interventricular foramina.
Identifier: GO:0021678
Parent terms: is a animal gross anatomical part developmental process; part of ventricular system development
Aspect: biological process
Evidence codes: IEA electronic annotation

Genes annotated directly (1):
- C5H12orf57 (chromosome 5 C12orf57 homolog): involved in, IEA
